# regulation of extracellular matrix assembly

Organism: Canis lupus familiaris
Source: Gene Ontology annotations
Aspect: biological process
Evidence codes: IEA electronic annotation

Any process that modulates the frequency, rate or extent of extracellular matrix assembly.

Genes annotated directly (2):
- AGT (angiotensinogen): involved in, IEA
- NOTCH1 (notch receptor 1): involved in, IEA

Further genes annotated to more specific terms (5):
EMILIN1 POPDC1 RGCC SMAD4 TGFBR3

Identifier: GO:1901201
Parent terms: is a regulation of cellular component biogenesis; is a regulation of extracellular matrix organization
Regulates: regulates extracellular matrix assembly
Child terms with annotated genes: negative regulation of extracellular matrix assembly (1); positive regulation of extracellular matrix assembly (4)
